microRNA set: GCCCCUC
Species: Homo sapiens
Database: miEAA, miRBase Seed family mature

microRNAs (1):
- hsa-miR-4749-3p
